# PMC2771724__F3

Organism: Homo sapiens
Source: Harmonizome dataset PFOCR Pathway Figure Associations 2023
Set type: pathway

Dopamine Receptor Signaling: Genes differentially expressed in the NAC of LE vs (Pathway Figure Optical Character Recognition, )

Genes (9):
- ADCY4 (adenylate cyclase 4)
- DRD2 (dopamine receptor D2)
- PDE10A (phosphodiesterase 10A)
- ADCY5 (adenylate cyclase 5)
- COMT (catechol-O-methyltransferase)
- MAOB (monoamine oxidase B)
- PRKAG2 (protein kinase AMP-activated non-catalytic subunit gamma 2)
- PPP1R3C (protein phosphatase 1 regulatory subunit 3C)
- DRD1 (dopamine receptor D1)

Study: PMC2771724
Link: https://pfocr.wikipathways.org/figures/PMC2771724__F3.html
